# Skin Wrinkling

Organism: Homo sapiens
Source: DisGeNET, all sources
Class: Finding

Score 0.1 to 0.3 (12):
- ELN (elastin)
- KCNJ6 (potassium inwardly rectifying channel subfamily J member 6)
- LMNA (lamin A/C)
- PIK3R1 (phosphoinositide-3-kinase regulatory subunit 1)
- ALDH18A1 (aldehyde dehydrogenase 18 family member A1)
- TALDO1 (transaldolase 1)
- LTBP4 (latent transforming growth factor beta binding protein 4)
- COG5 (component of oligomeric golgi complex 5)
- FBLN5 (fibulin 5)
- POLR3A (RNA polymerase III subunit A)
- SLC25A24 (solute carrier family 25 member 24)
- EFEMP2 (EGF-like fibulin extracellular matrix protein 2)

UMLS: C0037301
